Organism: Homo sapiens
Source: KEA3, PhosphoNetworks.rawKSI library
Content: substrates found on protein microarrays (PhosphoNetworks)

Substrates (43):
- GPBP1L1 (GC-rich promoter binding protein 1 like 1)
- SSBP3 (single stranded DNA binding protein 3)
- BFAR (bifunctional apoptosis regulator)
- HLCS (holocarboxylase synthetase)
- SSBP4 (single stranded DNA binding protein 4)
- ZAP70 (zeta chain of T cell receptor associated protein kinase 70)
- EXOSC3 (exosome component 3)
- RSBN1 (round spermatid basic protein 1)
- ZHX1 (zinc fingers and homeoboxes 1)
- CSNK1G2 (casein kinase 1 gamma 2)
- MYRF (myelin regulatory factor)
- TERF2IP (TERF2 interacting protein)
- CSRP3 (cysteine and glycine rich protein 3)
- AIRE (autoimmune regulator)
- HCLS1 (hematopoietic cell-specific Lyn substrate 1)
- MDM4 (MDM4 regulator of p53)
- RBM17 (RNA binding motif protein 17)
- KHDRBS2 (KH RNA binding domain containing, signal transduction associated 2)
- CSDE1 (cold shock domain containing E1)
- SRA1 (steroid receptor RNA activator 1)
- EIF4B (eukaryotic translation initiation factor 4B)
- NAP1L1 (nucleosome assembly protein 1 like 1)
- ABI2 (abl interactor 2)
- PLCD4 (phospholipase C delta 4)
- ASAP3 (ArfGAP with SH3 domain, ankyrin repeat and PH domain 3)
- CRIP2 (cysteine rich protein 2)
- TOE1 (target of EGR1, exonuclease)
- NEUROD1 (neuronal differentiation 1)
- UBXN1 (UBX domain protein 1)
- LIG1 (DNA ligase 1)
- HAGH (hydroxyacylglutathione hydrolase)
- WDR45B (WD repeat domain 45B)
- PHKG2 (phosphorylase kinase catalytic subunit gamma 2)
- EZH1 (enhancer of zeste 1 polycomb repressive complex 2 subunit)
- C19orf25 (chromosome 19 open reading frame 25)
- TBC1D10B (TBC1 domain family member 10B)
- CSTF2T (cleavage stimulation factor subunit 2 tau variant)
- MLX (MAX dimerization protein MLX)
- ZYX (zyxin)
- ACAP2 (ArfGAP with coiled-coil, ankyrin repeat and PH domains 2)
- PAGE4 (PAGE family member 4)
- SSX2 (SSX family member 2)
- CTTN (cortactin)

Kinase: PDIK1L (PDLIM1 interacting kinase 1 like)
